GO term: signal recognition particle binding
Species: Saccharomyces cerevisiae S288C
Database: Gene Ontology annotations
Description: Binding to a signal recognition particle.
Identifier: GO:0005047
Parent terms: is a ribonucleoprotein complex binding
Aspect: molecular function
Evidence codes: IBA biological aspect of ancestor; IEA electronic annotation; IMP mutant phenotype; NAS non-traceable author statement

Genes annotated directly (5):
- DER1 (derlin): enables, IBA
- DFM1 (Dfm1p): enables, IBA
- SRP101 (signal recognition particle receptor subunit alpha): enables, IMP PMID:1327299; IBA
- SRP102 (Signal recognition particle receptor subunit beta): enables, IMP PMID:9679135
- SRP68 (signal recognition particle subunit SRP68): enables, IEA; IBA

Complexes and other annotated entities (1):
- Signal recognition particle receptor complex: enables, NAS PMID:9679135
